Organism: Homo sapiens
Source: DSigDB
Evidence: PubChem bioassay activity

Targets (4):
- DRD1 (dopamine receptor D1): Potency 11.2202 uM
- HTT (huntingtin)
- MTOR (mechanistic target of rapamycin kinase): Potency 11.6681 uM
- TDP1 (tyrosyl-DNA phosphodiesterase 1): Potency 8.4144 uM; Potency 21.136 uM

Compound: Ifenprodil
